Organism: Mus musculus
Source: miEAA, GO Annotations indirect mature

microRNAs (32):
- mmu-miR-199a-3p
- mmu-miR-1897-5p
- mmu-miR-30c-5p
- mmu-miR-449a-5p
- mmu-miR-30a-5p
- mmu-miR-15a-5p
- mmu-miR-302a-3p
- mmu-miR-16-5p
- mmu-miR-5101
- mmu-miR-499-5p
- mmu-miR-362-3p
- mmu-miR-3088-3p
- mmu-miR-155-5p
- mmu-miR-342-5p
- mmu-miR-208b-3p
- mmu-miR-101a-3p
- mmu-miR-208a-3p
- mmu-miR-329-3p
- mmu-miR-433-3p
- mmu-miR-182-5p
- mmu-miR-149-5p
- mmu-miR-214-3p
- mmu-miR-195a-5p
- mmu-miR-758-3p
- mmu-miR-34a-5p
- mmu-miR-692
- mmu-miR-129-5p
- mmu-miR-150-5p
- mmu-miR-29b-1-5p
- mmu-miR-122-5p
- mmu-let-7b-5p
- mmu-miR-709

microRNA set: response to UV-A (GO:0070141)
